Organism: Rattus norvegicus
Source: Rat Genome Database Pathway Ontology annotations
Evidence codes: ISO sequence orthology

Genes annotated directly (1):
- Spp1 (secreted phosphoprotein 1): ISO PMID:15954903

Further genes annotated to more specific terms (93):
- Aars1 (alanyl-tRNA synthetase 1)
- Aars2 (alanyl-tRNA synthetase 2, mitochondrial)
- Acaca (acetyl-CoA carboxylase alpha)
- Acat1 (acetyl-CoA acetyltransferase 1)
- Acot12 (acyl-CoA thioesterase 12)
- Acox2 (acyl-CoA oxidase 2)
- Acss2 (acyl-CoA synthetase short-chain family member 2)
- Acyp1 (acylphosphatase 1)
- Agxt (alanine--glyoxylate aminotransferase)
- Akr1b1 (aldo-keto reductase family 1 member B1)
- Akr1c1 (aldo-keto reductase family 1, member C1)
- Akr1d1 (aldo-keto reductase family 1, member D1)
- Aldh2 (aldehyde dehydrogenase 2 family member)
- Aldoa (aldolase, fructose-bisphosphate A)
- Aldoart2 (aldolase 1 A, retrogene 2)
- Amacr (alpha-methylacyl-CoA racemase)
- Aqp1 (aquaporin 1)
- Aqp2 (aquaporin 2)
- Aqp3 (aquaporin 3 (Gill blood group))
- Atp1a1 (ATPase Na+/K+ transporting subunit alpha 1)
- Atp1a2 (ATPase Na+/K+ transporting subunit alpha 2)
- Atp1a3 (ATPase Na+/K+ transporting subunit alpha 3)
- Atp1a4 (ATPase Na+/K+ transporting subunit alpha 4)
- Atp1b1 (ATPase Na+/K+ transporting subunit beta 1)
- Atp1b2 (ATPase Na+/K+ transporting subunit beta 2)
- Atp1b3 (ATPase Na+/K+ transporting subunit beta 3)
- Atp1b4 (ATPase Na+/K+ transporting family member beta 4)
- Baat (bile acid CoA:amino acid N-acyltransferase)
- Bpgm (bisphosphoglycerate mutase)
- Ch25h (cholesterol 25-hydroxylase)
- Clcnka (chloride voltage-gated channel Ka)
- Cyp27a1 (cytochrome P450, family 27, subfamily a, polypeptide 1)
- Cyp39a1 (cytochrome P450, family 39, subfamily a, polypeptide 1)
- Cyp46a1 (cytochrome P450, family 46, subfamily a, polypeptide 1)
- Cyp7a1 (cytochrome P450 family 7 subfamily A member 1)
- Cyp7b1 (cytochrome P450 family 7 subfamily B member 1)
- Cyp8b1 (cytochrome P450 family 8 subfamily B member 1)
- Dlat (dihydrolipoamide S-acetyltransferase)
- Dld (dihydrolipoamide dehydrogenase)
- Eno1 (enolase 1)
- Fxyd2 (FXYD domain-containing ion transport regulator 2)
- G6pc1 (glucose-6-phosphatase catalytic subunit 1)
- Galm (galactose mutarotase)
- Gapdh (glyceraldehyde-3-phosphate dehydrogenase)
- Glo1 (glyoxalase 1)
- Gpi (glucose-6-phosphate isomerase)
- Gpt (glutamic--pyruvic transaminase)
- Grhpr (glyoxylate and hydroxypyruvate reductase)
- Hagh (hydroxyacyl glutathione hydrolase)
- Hk2 (hexokinase 2)
- Hsd17b4 (hydroxysteroid (17-beta) dehydrogenase 4)
- Hsd3b7 (hydroxy-delta-5-steroid dehydrogenase, 3 beta- and steroid delta-isomerase 7)
- Itga8 (integrin subunit alpha 8)
- Itgb1 (integrin subunit beta 1)
- Ldhd (lactate dehydrogenase D)
- Lipa (lipase A, lysosomal acid type)
- Mdh1 (malate dehydrogenase 1)
- Me1 (malic enzyme 1)
- Me2 (malic enzyme 2)
- Nr3c2 (nuclear receptor subfamily 3, group C, member 2)
- Pank1 (pantothenate kinase 1)
- Pc (pyruvate carboxylase)
- Pck1 (phosphoenolpyruvate carboxykinase 1)
- Pdha1 (pyruvate dehydrogenase E1 subunit alpha 1)
- Pdhb (pyruvate dehydrogenase E1 subunit beta)
- Pfkm (phosphofructokinase, muscle)
- Pgam1 (phosphoglycerate mutase 1)
- Pgam2 (phosphoglycerate mutase 2)
- Pklr (pyruvate kinase L/R)
- Scnn1a (sodium channel epithelial 1 subunit alpha)
- Scnn1b (sodium channel epithelial 1 subunit beta)
- Scnn1g (sodium channel epithelial 1 subunit gamma)
- Scp2 (sterol carrier protein 2)
- Slc12a1 (solute carrier family 12 member 1)
- Slc12a3 (solute carrier family 12 member 3)
- Slc12a6 (solute carrier family 12, member 6)
- Slc14a2 (solute carrier family 14 member 2)
- Slc1a1 (solute carrier family 1 member 1)
- Slc22a2 (solute carrier family 22 member 2)
- Slc22a6 (solute carrier family 22 member 6)
- Slc27a5 (solute carrier family 27 member 5)
- Slc2a2 (solute carrier family 2 member 2)
- Slc38a4 (solute carrier family 38, member 4)
- Slc3a1 (solute carrier family 3 member 1)
- Slc3a2 (solute carrier family 3 member 2)
- Slc6a20a (solute carrier family 6 member 20a)
- Slc7a5 (solute carrier family 7 member 5)
- Slc7a6 (solute carrier family 7 member 6)
- Slc7a7 (solute carrier family 7 member 7)
- Slc7a8 (solute carrier family 7 member 8)
- Slc7a9 (solute carrier family 7 member 9)
- Soat2 (sterol O-acyltransferase 2)
- Tpi1 (triosephosphate isomerase 1)

Pathway: kidney disease pathway
The congenital and acquired diseases affecting the kidney.
Identifier: PW:0000300
Synonyms: nephropathy pathway
Parent terms: is a urologic disease pathway
Child terms with annotated genes: diabetic nephropathy pathway (2); kidney failure pathway (1); glomerulonephritis pathway (2); Zellweger syndrome pathway (17); hyperoxaluria pathway (25); iminoglycinuria pathway (33); Hartnup disease pathway (33); inborn error of renal tubular transport pathway (49)
